# cytokine-mediated signaling pathway

Organism: Canis lupus familiaris
Source: Gene Ontology annotations
Aspect: biological process
Evidence codes: IBA biological aspect of ancestor; IEA electronic annotation; ISS sequence or structural similarity

The series of molecular signals initiated by the binding of a cytokine to a receptor on the surface of a cell, and ending with the regulation of a downstream cellular process, e.g. transcription.

Genes annotated directly (7):
- IL18 (interleukin 18): involved in, IEA; IBA
- LIFR (LIF receptor subunit alpha): involved in, IBA; IEA; ISS (part of plasma membrane signaling receptor complex)
- GHR (growth hormone receptor): involved in, IEA; IBA
- CNTFR (ciliary neurotrophic factor receptor): involved in, ISS (part of CNTFR-CLCF1 complex); IEA
- DUOX1 (dual oxidase 1): involved in, ISS; IEA
- IL1A (interleukin 1 alpha): involved in, IEA; IBA
- KIT (KIT proto-oncogene, receptor tyrosine kinase): involved in, ISS; IEA

Genes annotated directly: involved in, IEA (43):
IL36G MPL CD44 IL36R SLC1A1 FLT3 CSF1R IL6 CSF3R IL6R RELA IFNAR2 IFNAR1 IL20RA CD74 NFKBIZ EDA EPOR CX3CR1 EDAR TRAF3IP2 IL7R EREG IRAK4 FER
CSF2RB IL2RB IL12B F3 IRAK2 IL1R2 IL17RC NUMBL IRS1 IL3RA IL4R EBI3 TRAF5 STAT3 IL9R TYK2 FZD4 IL6ST

Genes annotated directly: involved in, IBA; IEA (37):
- A0A8I3MLE4
- A0A8I3RS37
- A0A8I3RS62
- CRLF1 (cytokine receptor like factor 1)
- CRLF2 (cytokine receptor like factor 2)
- CSF2RA (colony stimulating factor 2 receptor subunit alpha)
- IFNGR1 (interferon gamma receptor 1)
- IFNGR2 (interferon gamma receptor 2)
- IFNLR1 (interferon lambda receptor 1)
- IL10RA (interleukin 10 receptor subunit alpha)
- IL10RB (interleukin 10 receptor subunit beta)
- IL12RB1 (interleukin 12 receptor subunit beta 1)
- IL13RA1 (interleukin 13 receptor subunit alpha 1)
- IL13RA2 (interleukin 13 receptor subunit alpha 2)
- IL1B (interleukin 1 beta)
- IL20RB (interleukin 20 receptor subunit beta)
- IL21R (interleukin 21 receptor)
- IL22RA1 (interleukin 22 receptor subunit alpha 1)
- IL22RA2 (interleukin 22 receptor subunit alpha 2)
- IL2RG (interleukin 2 receptor subunit gamma)
- IL31RA (interleukin 31 receptor A)
- IL36B (interleukin 36 beta)
- IL38 (interleukin 38)
- IL5RA (interleukin 5 receptor subunit alpha)
- JAK1 (Janus kinase 1)
- JAK2 (Janus kinase 2)
- JAK3 (Janus kinase 3)
- LEPR (leptin receptor)
- LOC100686341 (granulocyte-macrophage colony-stimulating factor receptor subunit alpha-like)
- LOC484306 (leukocyte immunoglobulin-like receptor subfamily B member 3)
- LOC484309 (leukocyte immunoglobulin-like receptor subfamily A member 6)
- LOC611446 (leukocyte immunoglobulin-like receptor subfamily A member 6)
- OSMR (oncostatin M receptor)
- PRLR (prolactin receptor)
- SOCS5 (suppressor of cytokine signaling 5)
- STAT4 (signal transducer and activator of transcription 4)
- STAT6 (signal transducer and activator of transcription 6)

Genes annotated directly: involved in, IBA (11):
A0A8I3NLZ1, CISH, IL11RA, IL12RB2, IL16, IL1RAP, IL23R, SOCS2, SOCS3, SOCS4, STAT5A

Further genes annotated to more specific terms (184):
CCL5, IL15, IL2RA, SYK, IL17RE, CSF3, CCL8, CCL7, ACKR4, A0A8I3SC01, PYCARD, RAF1, TRIM65, YAP1, TNFSF18, TNFRSF13C, CXCL17, STAT2, CCL3, IL9, LOC611406, CTF1, TRAF3, FOXO3, IL18R1,
THPO, IL17REL, GPR75, OAS3, IKBKE, CCR5, FCER1G, PTK2B, CCL26, CCL4, CCR10, CCL2, CX3CL1, CCR7, STK39, CXCR5, UGCG, LEP, CCL14, LOC119864113, A0A8I3SA57, SH2B3, CCR1, CXCL11, LOC100683045,
CSF2, IL2, NSMAF, IL13, IL10, IL18RAP, CARD14, NFKBIA, CXCR2, TRAF2, TNIP2, JAGN1, XCR1, CXCL10, CCR4, KLHL12, BDKRB1, CXCR6, GPR25, BBS4, IL17RB, ADIPOR2, CCR3, PLVAP, IFNA5,
IL27RA, IL1R1, BBS2, IL19, CCL24, APPL2, SPI1, HAX1, USP25, WNK1, CCR6, IRF1, APPL1, EGR1, AGTR1, NR2C2, LOC119876809, TNFRSF1B, TNFRSF1A, P81255, LOC119864110, CXCR4, COMMD7, OSM, PRKAA2,
IRAK1, BIRC2, OAS2, CXCR3, CCL1, CCL25, TNFRSF4, LOC483396, LOC100686162, CCL19, ACKR1, MKKS, AGTR2, CCL23, HCLS1, A0A8I3NJ60, IL17RD, IL23A, CCL16, IL34, IL17RA, A0A8I3S711, CSF1, RHEX, LOC100683567,
IFNG, NOTCH1, CD4, ST18, TFF2, CCR2, CHUK, LOC606890, MAPK1, STAT1, CD70, TNFRSF11A, LOC475935, CCRL2, LOC111093726, ACKR3, LOC477518, LOC119864114, RRAGA, CXCL8, SMAD4, IL3, A0A8I3QW15, GNAI1, CCR9,
ARRB2, LOC119864112, RPS6KA5, BDKRB2, IRF3, O97945, IL4, CXCL12, EPO, TIFA, RBM15, IL12A, A0A8I3RRG9, RXFP3, MYD88, SIN3A, FAS, IL5, OXSR1, TNFRSF17, LOC480601, IL15RA, CTR9, TRAF6, TNF,
OAS1, IKBKB, TNFRSF18, ZFP91, CCL21, CCL13, A0A8I3S6W3, CCL22, ILK

Identifier: GO:0019221
Synonyms: cytokine and chemokine mediated signaling pathway; cytokine mediated signalling pathway
Parent terms: is a cell surface receptor signaling pathway; part of cellular response to cytokine stimulus
Child terms with annotated genes: tumor necrosis factor-mediated signaling pathway (33); leptin-mediated signaling pathway (7); adiponectin-activated signaling pathway (5); interleukin-18-mediated signaling pathway (3); interleukin-12-mediated signaling pathway (6); interleukin-15-mediated signaling pathway (9); interleukin-4-mediated signaling pathway (6); interleukin-13-mediated signaling pathway (6); interleukin-5-mediated signaling pathway (5); Kit signaling pathway (2); interleukin-2-mediated signaling pathway (8); interleukin-7-mediated signaling pathway (4); interleukin-8-mediated signaling pathway (3); interleukin-9-mediated signaling pathway (7); macrophage colony-stimulating factor signaling pathway (2); interleukin-11-mediated signaling pathway (5); interleukin-23-mediated signaling pathway (6); interleukin-3-mediated signaling pathway (7); granulocyte-macrophage colony-stimulating factor signaling pathway (3); granulocyte colony-stimulating factor signaling pathway (5); prolactin signaling pathway (3); erythropoietin-mediated signaling pathway (5); oncostatin-M-mediated signaling pathway (7); interleukin-33-mediated signaling pathway (3); interleukin-17A-mediated signaling pathway (1); interleukin-34-mediated signaling pathway (2); chemokine-mediated signaling pathway (65); interleukin-6-mediated signaling pathway (11); interleukin-27-mediated signaling pathway (5); ciliary neurotrophic factor-mediated signaling pathway (7); interleukin-1-mediated signaling pathway (14); interleukin-17-mediated signaling pathway (11); interleukin-10-mediated signaling pathway (5); interleukin-19-mediated signaling pathway (4); interleukin-22-mediated signaling pathway (3); interferon-mediated signaling pathway (37)
